Organism: Mus musculus
Source: MSigDB 2026.2.Mm, GO molecular function

Members (7):
Enpp7, Smpd1, Smpd2, Smpd3, Smpd4, Smpd5, Smpdl3b

Gene list: GOMF_SPHINGOMYELIN_PHOSPHODIESTERASE_ACTIVITY
sphingomyelin phosphodiesterase activity
Exact source: GO:0004767
